clonus
Homo sapiens, Harmonizome dataset HPO Gene-Disease Associations

A series of rhythmic and involuntary muscle contractions (at a frequency of about 5 to 7 Hz) that occur in response to an abruptly applied and sustained stretch. (Human Phenotype Ontology, HP_0002169)

Link: http://compbio.charite.de/hpoweb/showterm?id=HP:0002169
Set type: phenotype
Association: gene-phenotype associations by mapping disease genes to disease phenotypes
Measurement: association by data aggregation

Genes (29):
STUB1, ZFYVE26, FA2H, SETX, GBA2, SLC25A15, SLC16A2, MTRFR, KIF5A, AMPD2, RAB18, KCNT1, SLC52A3, NIPA1, CAV1, CCT5, ADGRG1, MED17, SEPSECS, SPG11, ZNF592, ZFYVE27, VPS37A, KIF1A, ABCB7,
SPART, PC, RTN2, REEP1
